Organism: Homo sapiens
Source: miEAA, miRPathDB Reactome mature

microRNAs (26):
hsa-miR-98-5p hsa-miR-301b-3p hsa-miR-296-3p hsa-miR-1180-3p hsa-miR-1238-5p hsa-miR-5693 hsa-miR-4295 hsa-miR-4758-5p hsa-miR-1276 hsa-miR-146a-3p hsa-miR-6839-3p hsa-miR-615-3p hsa-miR-301a-3p hsa-miR-6822-3p hsa-miR-4766-5p hsa-miR-3940-5p hsa-miR-8057 hsa-miR-4304 hsa-miR-130a-3p hsa-miR-652-3p hsa-miR-454-3p hsa-miR-653-5p hsa-miR-760 hsa-miR-100-5p hsa-miR-4507
hsa-miR-3666

microRNA set: Protein ubiquitination
